filamentous actin
Sus scrofa, Gene Ontology annotations

A two-stranded helical polymer of the protein actin.

Identifier: GO:0031941
Synonyms: F-actin
Parent terms: is a protein-containing complex; part of actin filament
Aspect: cellular component
Evidence codes: IBA biological aspect of ancestor; IDA direct assay; IEA electronic annotation

Genes annotated directly (5):
- APC2 (APC regulator of WNT signaling pathway 2): colocalizes with, IEA
- KPTN (kaptin, actin binding protein): colocalizes with, IEA
- MYO6 (myosin VI): part of, IDA PMID:10519557; IEA
- PDLIM4 (PDZ and LIM domain 4): part of, IBA; IEA
- SPECC1L (sperm antigen with calponin homology and coiled-coil domains 1 like): part of, IBA; IEA

Genes annotated directly: part of, IBA (7):
PDLIM5, TMSB15C, SPECC1, PDLIM7, PDLIM1, PDLIM3, PDLIM2

Genes annotated directly: part of, IEA (10):
- CARMIL1 (capping protein regulator and myosin 1 linker 1)
- JAM3 (junctional adhesion molecule 3)
- RAC3 (Rac family small GTPase 3)
- MYO1C (myosin IC)
- DUSP22 (dual specificity phosphatase 22)
- MYO1A (myosin IA)
- MYO18B (myosin XVIIIB)
- CD2AP (CD2 associated protein)
- NCKAP1 (NCK associated protein 1)
- ACTG1 (actin gamma 1)
